Organism: Homo sapiens
Source: Enrichr library GO Molecular Function 2026
Set type: genes annotated to a Gene Ontology molecular function
Resource: http://www.geneontology.org/

Genes (33):
ANP32E, ARPP19, BOD1, CABIN1, CIP2A, CRY2, CTNND1, ENSA, HSP90B1, LGALS3, LMTK2, MGAT5, PABIR1, PPME1, PPP1R10, PPP1R11, PPP1R1B, PPP1R2, PPP1R2B, PPP1R2C, PPP1R9B, PPP4R4, PRR3, PTN, SAG,
SET, SIRPA, STYX, STYXL1, TESC, TIPRL, URI1, YWHAB

Gene set: Phosphatase Inhibitor Activity (GO:0019212)
